dense fibrillar component
Rattus norvegicus, Gene Ontology annotations

A structure found in the nucleolus, which contains newly synthesized preribosomal RNA (pre-rRNA) and a collection of proteins.

Identifier: GO:0001651
Parent terms: is a cellular anatomical structure; part of nucleolus
Aspect: cellular component
Evidence codes: IDA direct assay; ISO sequence orthology

Genes annotated directly (6):
- Nucleolin (nucleolin multifunctional protein): located in, IDA PMID:6206987
- Vdr (vitamin D receptor): located in, IDA PMID:8392883
- Ctcf (CCCTC-binding factor): located in, IDA PMID:16595548
- Snu13 (small nuclear ribonucleoprotein 13): located in, ISO
- Top1 (DNA topoisomerase I): located in, IDA PMID:11170002
- Fbl (fibrillarin rRNA 2'-O-methyltransferase): located in, IDA PMID:2414294
